Organism: Homo sapiens
Source: GTRD 20.06 (part 6 of 6)
Method: at least one ChIP-seq meta-cluster of the factor in the promoter, -1000 to +100 bp from the transcription start site

Bound genes, continued:
PLOD3, RAP1B, TRO, RPL23A, ENSG00000268412, MSMP, VARS2, MRPS28, CHLSN, C3, KCNC4, LIN7B, RNF103, SORCS2, TSKU, SUMO2, EIF3J, ENSG00000258125, CHCHD6, LOC101928850, ENSG00000279658, DNAJB5, GUCY2F, UNC119, ENSG00000248092,
FUNDC2, YY1, RPS26, MVB12A, SLC29A2, LRRC74A, AC091271.1, ZNF681, ENSG00000146521, LOC105372441, TMEM186, TAGLN2, ENSG00000229766, CYBA, WNT7B, GTF2E2, CEP63, LINC02057, AGL, FIBP, ARB2A, RPL36A, SIKE1, Z82244.2, OR8D4,
ECT2L, RTN1, KIAA0232, AL357078.1, AL133520.1, ITGB4, PXDC1, SULF1, GSTA4, ENSG00000260806, ENSG00000275250, AP3D1, KDM5A, RN7SL420P, SPATA17-AS1, SYN2, LEKR1, SAG, SMCO4, CD46, SLC25A35, AGO1, PRR5L, DUSP12, ZNF497,
SH2D2A, SNX9, SVEP1, MED13L, CATIP-AS1, OSGIN2, KAT5, AP006219.1, TXNDC15, GCNT1, ENSG00000277206, APBB3, SPINT2, SCN5A, LRR1, PPP2R5C, ANXA2, C19orf48P, RMND5B, METAP2, LAMTOR5, DSTNP3, FAH, NCALD, NAA38,
TH2LCRR, ZNF671, CEP70, AC010487.3, INSC, AC008957.2, SKA3, CRELD2, AC092119.2, ENSG00000255035, MIR4518, TMA16, NDUFS3, ENSG00000248587, PLEKHA4, AC138512.1, AKR7A2, LRRC42, ESPN, ABCC8, CAV1, MIR552, ENSG00000276067, ENSG00000256966, ENSG00000260927,
PHKA2, TRBD1, MCCC1, AC135012.2, GPCPD1, VXN, SRSF10, AZU1, CXCR4, ENSG00000213488, ADGRG7, TBC1D8, HNRNPUL2-BSCL2, LOC105371856, CCNY, VNN3P, DR1, CCNB2, RNA5SP460, CIAO3, S100A11, TMEM134, SPTSSB, ZNF598, LINC02098,
BAG2, AL445248.1, ENSG00000248374, ANGPTL4, CXCL16, ENSG00000270775, ENSG00000223745, TOP1MT, AC091965.1, ATP2C1, COPS7A, ATAD3B, ENSG00000237074, PRDM10, MIR563, RPL21, ENSG00000255400, ENSG00000255921, CA5BP1, PTCH1, AL160411.1, SOX13, ENSG00000267779, RPS8, GPRC5D-AS1,
ENSG00000259943, RELN, POLR1H, WDR64, LRP3, AP000786.1, TAX1BP1, ENSG00000276609, AGAP3, KCNB1, ENSG00000229036, NLGN1, GLRA3, ENSG00000234001, ENSG00000224321, OOSP2, ZNF644, AC023442.2, NEPRO-AS1, PELI3, SPATA24, ENSG00000258016, ZDHHC3, TRABD2B, ENSG00000258748,
ABCD1, ENSG00000279357, COPS8-DT, PKP4-AS1, BECN1, ZDBF2, B3GAT3, BLVRB, AGAP1-IT1, IFI44, ENSG00000272081, PLCL2, UBE3D, FPGT, INHA, KDELR3, ENSG00000273062, AC114271.1, PTPRF, OR52L1, CSTF2T, MYL5, CCDC137, ENSG00000283117, ENSG00000259595,
TMEM41A, FAM162B, SRP14-DT, LRRC1, PHF14, GBF1, ENSG00000261459, LHB, AL157937.1, SYT3, ENSG00000258493, LTBP3, PDHB, CNIH2, APPL2, RNU6-138P, WASF3, RPAP1, ENSG00000267708, SNAP47, MAP3K2, LINC00382, SECISBP2L, ISY1-RAB43, AC069222.1,
GARIN5A, MYC, ENSG00000260247, MUC5B, LPIN3, KIF20B, RN7SL736P, AC018926.2, HEXIM1, MOB3A, IGF1R, SLC25A13, ATXN10, ENSG00000228015, CDIPT, PYCR3, SOX2-OT, ZNF470, HOOK1, ENSG00000229782, SRD5A3, ENSG00000263963, MIR1293, RPL32P3, CNTROB,
LINC02346, ENSG00000275674, OR2T1, ENSG00000260352, HSPA8P4, RNA5SP448, AGPS, MRPL57, ZNF16, AL133243.2, KISS1R, BZW1, MIR4307HG, ENSG00000250890, AL049612.1, MIPEP, SLC20A2, MIR6505, MTCO1P56, BMS1P4, PPWD1, RNA5SP185, PPP2R2C, EXTL2, CHKB-DT,
TMEM120A, DUSP8, SCAF1, ARK2C, CREBRF, PTBP3, ENSG00000234457, STC2, AL356310.1, ARPC4, VAC14, MIR3137, SLC35A3, KRTAP11-1, ENSG00000252787, RPS15AP8, AC019131.1, AC018558.2, DIRAS2, TSLIG1, ALG10, C1QTNF7-AS1, LOC100130801, ABHD10, DDX41,
LINC03122, NIFK, ZEB2, NIT2, SUSD6, ENSG00000279576, ENSG00000212789, LINC00301, AP001922.2, LOC100996660, XPOT, TMEM229B, RNU6-907P, GABRP, RPL9P27, EMC9, RTBDN, B3GALNT2, GNA12, PEX11A, DIPK1A, ENSG00000229386, RALA, ENSG00000269968, AKAP13,
ASH1L, AC009093.4, GRAMD2B, SLC1A5, LOC124904890, ANKRD52, SLC25A45, TLE5, RNF5, PHLDA1, CUX1, SDC2, TMEM140, ENSG00000259826, TBCB, COX4I1, EOGT, LINC01409, LERFS, YEATS2, ENSG00000272931, ENSG00000272921, PPP3CA, AL034428.1, RAP2B,
SUGT1P3, DNAJB4, C12orf43, ABT1, MIR548L, ENSG00000233021, AC034213.1, CTNS, TRIP6, NRN1, AC023389.1, MIR4425, TYW1, HOXD1, RABAC1, SAFB2, ENSG00000278922, INTS15, ROSSALIND, AC008686.1, ENSG00000235495, RNA5SP223, LIMK1, DNAI7, WDR36,
SEPTIN1, SLC35B3, GOLGA4-AS1, RPL35, KCNN1, SS18L1, MXD4, RGS21, RHBDD2, CIRBP, MAD2L1, CAPS2, NARF, ENSG00000267110, TP53I13, ZNF559, LOC100506929, ENSG00000267519, KARS1, LETM1, LOC100420386, AP003419.3, TRPA1, SSR3, ENSG00000279040,
ENSG00000255835, HAGH, ARL6IP1, FADD, ABI2, FLNA, LINC03014, EFCAB11, TMEM158, DHODH, AC025262.1, NACA, EXOC8, AC090115.1, KIAA0319, BROX, ENSG00000241134, ENSG00000226040, ENSG00000223725, ZNF236, CEP152, SNTG2, LINC02391, ENSG00000260851, LOC100289037,
VCL, PGLYRP3, MTND2P32, RHOBTB3, LIMK2, RNU6-1105P, FAM25A, POLD4, MTTP, EPS8, PRRT3, G2E3, ENSG00000279963, TRAV2, DCBLD1, WDFY2, E2F7, RNF214, AC034223.1, DLGAP4, MSX1, PAPLN, FTX, INPP5A, ZNF252P-AS1,
LARS2, ENSG00000226441, L3MBTL2, ENSG00000249112, AC092130.1, ENSG00000258179, AFTPH, HECW2-AS1, PABPC1, ENSG00000233797, SLC39A5, UNC5B, ENSG00000235790, SAAL1, GFAP, MBD5, RNY3, KATNAL2, KDELR1, PAPOLG, KRT18P53, ATP2A2, MTUS1, DKC1, CATSPER2P1,
CDK17, ENSG00000268243, ZNF596, TTYH2, GNS, MIF, PELI1, SEMA3D, LINC01258, MIR548AS, PIERCE2, CREG2, FANCA, TAS1R1, EXOC4, ENSG00000280607, ATP6V0D1-DT, ANXA11, LRRC19, ENSG00000282840, PAFAH1B2, ZNF586, SGSM1, TYW5, PDC,
NUP133, ELOVL6, HDGFL3, RN7SKP35, TNIP1, LOC105374971, FAM219B, TOR1AIP2, CCNH, RN7SKP66, ENSG00000244712, AL138831.2, MRS2, ZNF160, ENSG00000225720, SP1, ZNF18, MRPL47, ATP1A1, PCNX2, TBC1D10B, P3H2-AS1, SAPCD2, RAB13, TMEM106C,
AC078846.1, PIEZO1, AP001267.4, DIPK1C, PAIP2, AC092171.4, RPL17, ENDOV, LINC00160, AGGF1P8, MLH3, PRMT9, ESF1, LRAT, CCT4, MYO3B, EIF6, OTULIN, SLC45A4, DRAM2, DSG2-AS1, RNU6-796P, ENSG00000281593, WASF2, H3C11,
CDKN1C, NTRK2, YIPF5, CCDC174, TSACC, LINC01779, RAB40C, BPGM, DDX59, EVPL, ENSG00000272192, DHX15, AC011396.1, NPW, PRKD3-DT, LOC124900414, HMGB2, RPL31P29, ANO6, ST3GAL5, IL11, CCDC34, INHBE, ENSG00000232873, VPS29,
MZT1, CFAP20, ENSG00000250417, SNRNP70, HM13-AS1, ERCC3, PTMS, ENSG00000266933, AC125603.1, CENPT, MIR3181, UTP20, HPS6, TNF, SART1, PBDC1, RPL12P6, ANKRD37, TIMMDC1, DCBLD2, NAGPA, ENSG00000236519, RN7SL488P, TTC13, MOSMO,
NUAK2, UBE2D1, ENSG00000274381, TMEM14C, MMRN2, PRR14, ENSG00000283411, ENSG00000274295, CFAP65-AS1, PSMD12P1, UBXN6, MET, PKNOX1, AC080078.1, EDRF1, ASB1, AL359636.1, INPP5F, MYO1D, SNX13, OFD1, TIGD5, KLK2, PLXNA4, GSPT1,
LINC02747, SMARCAD1-DT, ENSG00000280363, CSRNP2, PSMD4, DNAJB11, VAV3, SGSH, HTR5A, MUC19, STAM, MT1X, ENSG00000217566, AL139142.1, SUMO2P13, USP25, AL133230.1, ENSG00000266969, DDAH1, ITGAL, UBR7, TMEM277P, RPL32P30, SEC61G, TOMM34,
ENSG00000105889, AC096773.1, TRBV6-3, CCNJL, CYB5R1, AC138207.4, MDP1, ADH1A, NOD2, SEMA4B, ENSG00000250508, SIRT3, NOC3L, GP6, MOCS2, ALG1, AC118553.1, LZTS2, MRPS23, PUM3, STXBP3, ELL, AC009812.3, AC098850.2, ATP1A1-AS1,
TRUB1, MRPS24, TFAP4, AC099329.2, BCAR3, BMPR1A, SUGT1-DT, LOC100506869, LOC107985792, SULT1C5P, B4GALT4, SMARCA2, VMA12, CCP110, LARP4, AC083836.1, ABCC12, SPN, FNDC5, CENPO, ABR, C1GALT1C1L, TICRR, RUSF1, MICB,
ASCC3, DDIAS, ENSG00000274356, UBE2W, DEPDC7, AC008494.2, CTNND2, ERI3, KIFC3, ARHGAP29-AS1, ZNF217, LOC100507562, KPNA4, RFC4, ENSG00000236698, ETFDH, G3BP2, MIR4290, AC005019.2, CLINT1, ENSG00000278498, FBXW12, DPH2, PCYT1A, CFAP418,
CROCC, TMEM11, TFE3, PPP1R14C, TMEM175, SRSF4, MIR3973, PRXL2C, P2RY8, POLR1HASP, ENSG00000244300, LOC124903808, ABCA17P, ENSG00000276667, ENSG00000244239, KNTC1, DCTN4, MUC4, MT-TL2, RABIF, STXBP4, STAG3L5P, NISCH, MSL3, ZNF518A,
ENSG00000259459, HK1, CYB5D2, STT3B, MROH7, CDK2, SIK2, ENSG00000226693, SND1, CIPC, HMGXB4, FARSB, UFD1-AS1, SLC4A8, LINC02210-CRHR1, MARK3P1, C3orf70, ABHD17A, AC112721.2, MTND4LP5, LRRC59, LPXN, PTAR1, PRKAR1B, SEMA6D,
ENSG00000254973, C1QTNF3, SAPCD1, SLC19A1, LMAN1L, MIR3201, FADS2, CFAP221, ST3GAL4, HINT1, ENSG00000146147, ZCWPW1, ZCCHC8, PAX9, LOC101927908, HDHD2, LOC105374308, NGRN, PRPSAP2, ENSG00000198923, PPP1R16A, EIF3H, ENSG00000230658, DYNLL1, PNISR,
TBC1D25, BASP1-AS1, MRPL17, SEC61A1, ANKS3, ZGRF1, SYT9-AS1, MED1, AL121820.2, ENSG00000217330, ARHGEF19, LINC02530, SERPINB6, MGAT5B, CTNNA1-AS1, CAMSAP2, ABHD14A, LINC03143, ENSG00000283590, EIF3D, PPCS, LOC124905134, LINC02268, ADO, CLEC4OP,
RNU6-863P, ALOX5, DCAF17, AC084117.1, KRTAP12-3, ENSG00000228438, ENSG00000225880, AC022201.1, PLPP1, PPARG, WNK1, POC1A, NBPF19, MALAT1, ENSG00000260249, ENSG00000282100, GALNT9, ENSG00000268133, GYPE, ENSG00000232874, NAA25, MAP9, ENSG00000228288, RPL22, FAHD2A,
MAPKAPK5-AS1, RPLP2P1, LINC02356, ANKZF1, USP5, CAPS, DEPTOR, SMARCC2, TM7SF3, ENSG00000213763, AC123595.2, SACK1B, ID1, VAPA, MRPS12, PMP22, UBE2F-SCLY, AK1, KCNH4, VWA7, LOC124903809, ENSG00000253455, ENSG00000228968, TNS2, DEF6,
NAA30, CSTF2, ENSG00000272853, PPP2R1B, TAF6L, AJ003147.1, AC091544.2, PIERCE1, AP000593.3, YAP1-DT, PLAUR, MIR335, AL355001.2, ACSL1, ZNF532, PBXIP1, WDR26, ENSG00000232407, PRPF38AP2, SERP1, AC040934.1, RPS17P13, RIMS1, AL354707.1, ENSG00000267199,
NUDT1, TMX4, ENOSF1, ENSG00000235469, ENSG00000279455, ABCF1, PICART1, LONP2, TRIM5, EMP1, KRT18P27, RNF144B, EP300-AS1, DFFA, WIPF2, DNAJC10, AC069148.1, EPB41L2, ADPRHL1, ZC3H12D, ENSG00000213888, SRBD1, SLF2, CHCHD3, CENPA,
LOC105373223, TUSC2, DLGAP4-AS1, TASOR, ARID4B, ATP9B, ANKHD1-EIF4EBP3, POLR2D, MICU1, TRIM16L, CINP, SNORA75B, ENSG00000205794, LOC107986400, PROSER2-AS1, SEC11C, TNRC6A, AC002456.1, DUS3L, AP003393.1, BX470209.1, CTNNA1, PPP1CB, ATXN7L3, STAM-DT,
AC023669.1, RANBP3-DT, MIR3178, GMCL1, LINC00463, MAL2, PDE2A, WRNIP1, AL391863.2, EIF2D, MXI1, CHD4, AC011468.5, COA4, ZEB1-AS1, LDLRAD2, AC135050.5, DEPDC1B, HELB, EIF4G2, CYB5D1, P2RY6, SEC24B, ENSG00000272057, SELP,
AP3S2, ENSG00000260031, SMPD2, ENSG00000213530, BRD3, DPY19L1, GCH1, AAGAB, TAF8, FMC1-LUC7L2, ITGA6, WIZ, MCOLN3, ENSG00000280431, ZBTB17, RBM6, LINC00222, PROX1-AS1, XPO1, LARP1, ENSG00000235280, ENSG00000269961, AL138918.1, MIR4273, ENKUR,
TBCEL, BPTF, RPS27P30, SNAP23, PCCB, FCHSD2, FAM78B, SEC24A, LARP4B, DNAJC24, FCRL4, PTGR1, ENSG00000279584, BMP1, RTTN, FOXK1, PKD1L3, CAMK2G, ENSG00000226723, MACROH2A1, ZRANB2-DT, MCM8-AS1, OR7E19P, LRRC8C, PRPF40A,
AGR2, CARM1, VWA8, CDC37L1, NUP98, ENSG00000260889, LOC124902629, TLE4, CD96, IZUMO4, WBP2, MAP2K1, SETD2, NEGR1, CCT6P1, PTGES2-DT, TRIM45, SUN1, FAM229B, RNASE4, FAXC, LOC124904522, WASHC2FP, NSMCE2, WDR31,
ENSG00000258376, MIR5707, CCDC159, PKD1L2, ENSG00000252211, CCDC6, PTPMT1, SLC33A1, EXOSC7, LRRC8D, TRIM24, TUFM, WDR87, HOXA3, LYSET, HNRNPDL, SLC38A12, SEC62, LOC100421808, LSR, RPL7P38, ENSG00000158747, RNF43, LOC100289416, LOC105378464,
EXOC5P1, KIAA1191, AL136114.1, ARSD-AS1, IFI27L1, ITGB7, LINC00365, FPGS, LOC124902453, AC100791.3, AC010261.1, FLOT1, TSPYL2, AURKA, ENSG00000269274, CDCA8, SACK1G, ENSG00000232022, TCF7, ENSG00000267278, DENR, MUC12-AS1, AL139246.5, GABARAPL1, CPLX3,
FIGN, RHOG, ZSWIM6, MEF2C, ENSG00000232065, ZDHHC11, AC092143.2, PPP1R37, ENSG00000250666, ENSG00000255313, ENSG00000260328, DZIP1L, SDC4, HEG1, SPAST, AC067930.1, ITM2B, AP000477.2, SNORA72, ENSG00000253552, GABBR2, DIDO1, WNT10B, SNORD105, SYTL3,
ALG13, PBX3, MIR4676, ENSG00000237126, ASIC1, ZBTB3, GCC2-AS1, ENSG00000248121, TMC1, DYNLT2B, TMEM260, POC5, ITPR3, ENSG00000266955, LRRC37B, LINC01780, ENSG00000275666, PPIP5K2, CTDSP1, FBXL16, LOC112267969, RNU11, ENSG00000263020, ENSG00000231531, RHBDL1,
AGPAT5, SHMT2, C11orf71, ENSG00000249226, MTRFR, MIR4795, KRABD1, NKX2-4, AC091917.3, CTSD, TMEM39A, ELK4, GNRHR, RBBP7, EPC1, DDX59-AS1, ZNF562, TMEM50B, DLG1-AS1, DHX34, KAZN, MAGEF1, ENSG00000251484, RNU7-38P, TBC1D5,
AL355075.4, KCNS2, P3R3URF, PTPN11, AL355306.2, IL20, CYP2F1, TTLL4, OR51B3P, HNRNPH3P1, LINC03011, MRPS18A, KMT2C, DCP1B, VPS25, MT-TF, SF3B4, CREG1, HOXA2, RNF123, SMAD4, HOXA13, ODR4, EEF2, TCF7L1,
AL645941.1, NMNAT1, ADAT3, DNAAF8, CCL14, ENSG00000259712, TAOK1, NR1H4, CDC14B, NRAV, SPHK1, FGFR4, NUDT5, CFAP43, AL691482.3, MIR2052HG, ESCO2, SLC16A6, ENSG00000176222, UBASH3B, NTAN1P1, MTCO1P8, NMTRQ-TTG12-1, ZFP41, AC114489.1,
COQ10B, ENSG00000254436, PSMD12, GFOD1, CEP162, SERPINA1, ACTN4, AASDH, TNNT2, TRAPPC6A, AC093459.1, NTNG2, MRPS26, SH3PXD2A-AS1, ACOXL, ALOX12P2, ATG12, PFKFB2, EPM2AIP1, AC104825.1, INO80E, ELF3, AP005357.1, EML4, GBE1,
COA1, KBTBD12, AC087749.2, ZNF397, GMNC, ENSG00000159239, LMCD1, UNC13D, SPTA1, RNH1, AC099753.1, AL023806.1, AC090948.3, ZNF420, GRHL1, ENSG00000270761, ENSG00000228700, NIM1K, AC073283.2, PARL, STIP1, ZFP30, SSC5D, SETD5, MPP1,
CDKL1, ZSCAN5A, BICRA-AS2, NPM1P23, SAMD11, LOC107986951, RPS27P27, ENSG00000280904, LINC01893, MATN2, TSPAN2, BOD1L1, ENSG00000227934, GEMIN2, ANO7, TSEN2, TPGS2, BRME1, SAP30L, AC080011.1, SNHG28, CPEB1-AS1, AC026202.2, SUPV3L1, SEPTIN6,
ENSG00000276805, TFIP11, GTSE1-DT, B3GALT9, UBE2D4, CDCA5, SSPN-AS1, PRKAA1, ZNF750, SURF2, SEMA6A-AS2, NXN, PPFIA2, ENSG00000279865, PITRM1, SCYL3, TST, AL136115.1, SLC4A1AP, CD247, ZNF473-AS1, LTB4R2, AC005736.2, UBE2H, TAF3,
LOC124904154, ENSG00000261303, ENSG00000226659, TTC31, TAPBP, RASSF3, AL033504.1, STX11, MIR17HG, AL049648.1, SLC9A1, WDR93, RN7SKP168, GRHPR, MIR1915, RGR, ENSG00000233661, OLFML1, MZT2B, LOC101928335, FUT8, ENSG00000272752, DAP3, TYK2, SRSF11,
FUCA2, FAM162A, MKRN2, CHI3L2, LIN7C, ENSG00000234709, PTDSS2, C9orf40, LAMA3, MAFB, ENSG00000240429, EZH2, ENSG00000261635, AP003555.1, PPP1R3E, ENSG00000232480, LYRM1, NCBP3, LINC02798, FAM117B, RNA5SP19, SLC39A10, PCDHGB1, ADAMTS6, ADCK1,
ENSG00000229473, MCM4, EXOSC4, ZNF655, TAC3, IRAG2, GAL3ST4, SLC36A4, SLC25A22, KLHL22, ENSG00000231441, ZNF165, TTC7B-AS2, HPSE, AC114803.1, MRPS34, ENSG00000280530, SNHG29, ADHFE1, LOC124900192, STRIP2, SELENOW, FPR1, LOC105370777, MRPL48,
MT-TW, CALR3, DENND2C, TIAL1, PPP4R3B, PPP4C, SLC27A5, ACBD5, MUC12, GON7, SLC6A8, CPSF3, ELP5, SUGP2, MED26, NKTR, RABEP2, SYF2P1, ENSG00000223396, ADAM12, SEZ6L2, ZNF624, BCAS4, KDF1, ENSG00000249986,
ENSG00000272933, AC091044.1, LOC389602, ENSG00000270577, ABCC4, SUPT4H1, ENSG00000270977, AL034376.2, BMERB1, CYP1A1, APBB1IP, LOC105379340, PRKRA, CIAO2B, ZNF614, LOC124906350, NDUFAF8, RBM27, PRR14L, COLEC10, MARVELD2, RNF128, ARHGEF12, CCDC183, RBM3,
ENSG00000237670, NUP155, RELCH, SLC25A32, TGM5, ARGLU1, ENSG00000228976, ENSG00000251431, AC099550.1, ENSG00000234274, LOC124904631, FRRS1, IL34, ENSG00000234233, LINC01359, DDX3X, LINC00472, HTATIP2, SELENOOLP, PIK3R1, SOAT1, TMBIM7P, SMAGP, ZIM3, CHRNA9,
PANK1, OXSM, SPECC1L, LOC124905594, PPP2R2A, AC244517.11, PRPF6, PKN1, ABLIM3, MRPL16, PLEKHO2, RNU6-889P, LINC03064, CABIN1, GP9, ERCC6L2-AS1, RAC3, YPEL4, AC074212.1, ACP6, NRBP1, LINC02403, RNU4-67P, SEC22B, IREB2,
PPAN, EXT1, SFPQ, PPP4R3A, SUCLA2, AC011601.1, AC005486.1, HELZ, QRICH1, AC011466.1, RN7SL272P, ACOX1, ABCC3, MOCS2-DT, EEF2K, BBOX1, CARNS1, PNPLA6, SNORA24B, USP38-DT, AC009041.3, IDH3G, ENSG00000264070, ENSG00000253695, ARSB,
PHF21A, ABHD17B, ERG28, TEX264, ZMAT2, ENSG00000256646, ZNF555, AC034102.3, DEPDC4, ACOT8, RPL36P11, AC135895.1, AL356019.2, HMGN2, OR10AH1P, TNPO3, ENSG00000261067, SKIDA1, MRPS6, MTR, TRAPPC2L, ENSG00000260669, ACSM1, GUSB, PPP3CB,
COG5, FGF7, NEAT1, RBM5-AS1, BPNT1, ALDH3A2, LINC01843, RNU6ATAC32P, ABTB2, ENSG00000250900, ATP6V1A, LOC124900637, UBA3, PICK1, LINC02709, INPP5D, LOC124900410, ZNF251, EEF1G, ENSG00000272896, SLC35F2, DIP2B, MXRA8, MRPL10, AC005786.2,
ENSG00000244676, RDH13, TRAP1, PCP4, FZD6, USP14, AL139035.1, KBTBD6, RN7SL236P, RPL31P4, AL354892.1, SDHB, AC114776.1, IFRD2, TAF1D, IL6ST-DT, SPSB4, RPS21-DT, PHACTR3, NOCT, NIPSNAP1, ENSG00000215464, MCTS1, CHPF, DNAJC5B,
ENSG00000264714, ZBTB5, AKAP12, RNA5SP411, SLC38A1, RTL9, COL22A1, COL18A1, PRICKLE1, EDEM1, SLC7A8, RNU6-1024P, CHN1, AC073218.1, ENSG00000271581, CRACD, GPR107, ACOT13, NDUFV2-AS1, MIR602, GRIN3B, RNU1-101P, TMEM80, ENSG00000283528, ENSG00000260774,
RAB35, PSMG2, UPP1, CCNC, PKD2, SNORD25, TMEM87A, CYP26C1, SPART, ZNF793, TMEM243, CDK10, RAB25, NFATC2IP, LOC100421603, BRD7, EIF3A, MIR4710, ENSG00000215440, OAZ1, CHSY1, ENSG00000212829, VPS36, RMDN3, FLYWCH1,
CISH, RPL17P50, MSANTD4, ENSG00000259545, ENSG00000253917, UBE2R2, LOC101929662, AP003396.3, KRT8, NCOA4, COQ6, RNASEH1-DT, ACTR2, LINC02676, PALS2, AC010139.1, TTC34, PJA1, GLA, ENSG00000213160, CTSB, ENSG00000246334, PPARA, ZNF800, TZMP1,
VLDLR, LOC105372424, ENSG00000238123, TRIM33, TYRO3, CDKN2A, ENSG00000250016, MAP4, RDM1P5, ZNF696, OVOS2P, MAGOH-DT, CFAP69, UTP25, ENSG00000258982, AHDC1, LOC105375875, AP000487.2, RNF145, CHIC2, MAP7-AS1, AC079834.2, SNORD1A, EPM2A, NPHP4,
ENSG00000283224, NFE2, FLJ38576, PPP2R5B, PLPPR1, UCA1, ENSG00000273908, CRACR2B, SCEL, HTR4, OTUB1, WASF1, ENSG00000238049, DHX38, ENSG00000234419, DTX3, PABPC1L, RNU6-1194P, HSD17B6, PDCD2, ENSG00000270587, CYC1, RNU6-306P, LRRC56, DAGLA,
TBX1, SYNPO, VN1R48P, CDC45, SAXO5, DOK4, THSD4, HNRNPA1P29, AC005696.1, UBE2Q1, MIDEAS, NFE2L1-DT, INPP5K, PPP1R3G, NECAP1, BTD, PARP1, ENSG00000234261, LINC02070, CDKL2, AC107905.1, AC130650.2, OPTN, MRPL3, ELP2,
PRKDC, CPT1C, SCAT1, GALNT8, PITPNM2, DET1, MYCL, ENSG00000198948, ELSPBP1, ENSG00000281760, CTCF, MECOM, CORO7, PSMD1, SIRT6, WNT5A-AS1, LOC646012, NINJ1, FKBP1A, EIF4A3, AL008635.1, EYS, ENSG00000215790, ENSG00000261092, ANKRD54,
SETBP1-DT, DNAAF5, C1GALT1C1, DPY19L2, OLFM1, SMC5, RNU6-92P, TAB2, ENSG00000273734, MIR3188, POLE4, RHPN2, ATP8B1, SNAI3-AS1, RNF180, UAP1L1, ENSG00000259003, ENSG00000277129, ENSG00000237499, MBNL2, AC026202.1, PTPN4, FBXW2, ENSG00000260148, PIEZO2,
ENSG00000229388, DIS3L, MRTFA, ST13P12, DGKQ, APTR, ENSG00000255872, GOLGA6L2, CCDC57, BRPF3, ZNF8-DT, C22orf42, ENSG00000280320, UTP6, IGKV1-6, FBP1, UNG, SPOCD1, TP53BP2, ENSG00000269921, ENSG00000165121, CIZ1, KRT223P, SYT2, AC004908.2,
LINC01431, IGSF11, SLC6A17, STOML2, RNVU1-22, RN7SL748P, VIRMA-DT, COX19, PADI4, KRAS, MTCO3P23, HDDC3, LRRK2, RB1, IL20RB, MIR4711, ENSG00000224232, EPB41L3, AL359258.2, SMS, CYP19A1, GALNT1, ACVR2A, C5AR2, LARP1B,
EXOSC9, DAB2, PIGQ, CAPZB, TXN2, ENSG00000260706, GRXCR1, ZNF816-ZNF321P, AC018767.2, MTHFR, ENSG00000272459, MYOM2, AC012065.1, CCDC59, SMNP, AC091564.6, DGKG, CNOT10, SLC27A1, ENSG00000243696, ENSG00000253691, LINC02324, TRPM8, TSR1, ATL2,
AP003068.3, ENSG00000231909, ENSG00000257599, CHMP1A, ASPG, RB1-DT, ENSG00000280159, TMC6, MIR486-2, ENSG00000139323, AL589642.1, EXOC5, SH2B1, RPL18P5, AGTR1, AC010336.1, OR1E3, MTND3P24, ENSG00000237154, HEATR5A-DT, ENSG00000254333, MFNG, ZNF672, TJP2, ERP29,
MAPT-IT1, LINC00680, AC034102.8, NR2F6, FANK1, CENPN, EDAR, MAP7, MARS1, ENSG00000272384, PUM1, WNT10A, TCOF1, LINC02741, HMMR, RPL21P43, SLC11A2, ENSG00000267740, LINC00857, TTC7B, GLS, CDH11, KLF3, TADA2A, ENSG00000255958,
RNU6ATAC21P, KDELR2, LOC100129367, MANEAL, AC244517.9, DIRC3, PPP1R14A, COQ3, GNL3L, CHD9NB, FGD5-AS1, JPX, RNU6-1176P, ENSG00000270371, MIR548AY, LINC03146, PRDM1, ENSG00000240006, EIF3E, PGM2L1, TMEM256, ENSG00000200385, RN7SL456P, ZNRF1, AC011445.2,
LINC00852, AL137802.2, NOTCH2, ZNHIT6, ENSG00000281635, BX539320.1, IRF3, UBE2D2, ENSG00000263884, ENSG00000228074, AC107909.1, HOMER2, SMYD5, JMJD1C, HSF1, LINC00393, MIR4258, GTF3C5, CA11, XNDC1N, TLK1, ENSG00000238290, RPL30P9, ECHDC1, TTC27,
TGFBR3, FANCM, SLC10A3, ENSG00000254481, HOXA6, VTA1, PPP1R12C, LOC101927344, AC136628.4, DIXDC1, CD47, ENSG00000236604, CRYBG3, SORT1, GDI2, YWHAH, TRIB3, ATP5F1E, CAPRIN1, LINC01117, AUH, ALAD, UFSP1, ENSG00000276514, MRPS33,
KIR3DL1, MIR5695, MIR193BHG, KRT80, ALOXE3, LOC105376805, POLR3K, ST14, H4C8, MPP3, ENSG00000226965, MIR5696, SIPA1L3, NRXN1, IKZF2, YAP1, TPRG1, GOLGA3, MIR1260A, HAT1, PLXDC1, TJAP1, ENSG00000255057, TMEM95, MRPL58,
POLR2I, ENSG00000278866, ENSG00000270896, PRR29-AS1, YAE1, COPS9, AL136309.4, ZNF25-DT, ENSG00000231840, TRAM2-AS1, TRAF6, AL161669.3, MPC1, NR2C1, ENSG00000242097, SKIL, SNORA80C, TP53RK, CPEB3, FANCD2, ENSG00000267530, TMCC1, WDR6, USP9X, TIMM22,
PNRC2, RPL17P32, NSMF, SMURF1, GFRA1, FYN, MEIOB, ANKRD50, ENSG00000186493, ANKRD11, ADGRD1, PRND, MIR130A, ENSG00000255308, DTX2, AC105935.1, RABGGTB, GAS2L3, EXOC7, PRELID3A, ENSG00000271002, ENSG00000223715, POM121, PARP15, FRG1,
ID3, LOC100420800, AP2S1, ACTR8, RPL5P31, H2BC15, UBR3, SEC13, TTC39B, ALG14, ALDH3B2, ENSG00000264920, AVL9, CEP112, RAD54B, TRIM75, NME1-NME2, ENSG00000237978, PPIL4, ENSG00000241146, HPS1, LIG4, CARS1, BUB1, COX14,
SDHD, SNHG10, RASEF, ANAPC16, ENSG00000242073, ZNF205, MFSD2B, CCDC28A-AS1, TACO1, LINC01572, NIPSNAP2, CTSV, MIR3939, RNU6-1261P, DCPH1, ADM2, AC007552.2, TNFAIP8, RAB6A, SDHAP4, GCNT2, LMNA, MRPL49, FMC1, MGAT4B,
C5orf63, TTC21B, EPB41L4A-DT, ZNF823, MTUS2-AS2, MS4A3, TENT4B, PDAP1, LOC645482, NLRP6, SERPINF1, DLD, RTEL1-TNFRSF6B, ENSG00000227072, GPM6B, SKIC3, LRIG1, DGKH, CLCN5, COX18, ENSG00000260493, CALY, MIR130AHG, ENSG00000262001, ENSG00000272298,
SCAPER, LOC105372430, ENSG00000227634, CSNK1G3, FSTL4, ENSG00000230690, ACO2, MIOX, TBC1D31, PXYLP1, RPA2, NAA50, ENSG00000280288, SPICE1, ENSG00000242992, PEMT, MIEF2, SFXN5, GAPDHP22, CACNA1H, DNA2, TAS2R19, CTPS1, ENSG00000255018, MRPS16,
MNT, MAN2A2, DMTF1-AS1, ENSG00000229023, TTC36, ISY1, ENSG00000196951, MYL2, CKLF, DUSP7, RPP21, RNF213, CRYL1, OR6Q1, MIR504, MYNN, ENSG00000261431, ITGAV, TMEM109-DT, MUC1, AL672277.1, ADAM24P, DISP3, WDR20, SNAPC3,
RFK, SPSB3, MMP16, ENSG00000278966, COL13A1, CORO1C, CPEB2-DT, SKA1, BTF3L4, GPRC5A, JARID2, CDH8, EIF2AK1, PISD, PDXDC1, RGS5, HEPN1, KCTD5, GXYLT1, LOC105377155, HILPDA-AS1, KIRREL3, ENSG00000254944, COPB2-DT, UBFD1,
HSPA12A, CBLN3, ST3GAL6, TEFM, EPB41, KPNA6, ENSG00000236514, OCA2, MTCO1P17, HPS3, CARNMT1, PAWR, NCBP2-AS1, YAF2, MIR4527HG, ENSG00000263307, CADM1, ENSG00000200741, ZFYVE27, HAGLR, KMT5A, PDE4D-AS1, SEMA3A, CMTM1, CDC42BPG,
TMEM187, MSRA, GPR15LG, HMGN3-AS1, MAL, LMBRD2, CCDC122, MAPT, MYSM1, KBTBD2, ENSG00000279601, GNB1-DT, AC092435.1, LAPTM5, AC090150.2, REEP3, LOC102723324, AC119677.1, SLC2A12, TTC12, IFI27, LINC02863, CLVS1, IPO8, ENSG00000279901,
DDIT4-AS1, CNOT2, HIBCH, NNMT, EPN3, GTPBP2, COX8A, TEX55, ENSG00000233547, CLSTN1, BCL9L, KREMEN2, SLC12A5, AP5S1, ARHGAP42, MSC, BTRC, SLC25A37, ENSG00000205412, TRIM35, DNAH1, ADCY9, DHCR24, WDR55, SNHG31,
TDRD7, HACD4, RNF225, ENSG00000196205, AC106037.3, TOMM22, ENSG00000267767, ENSG00000278237, ENSG00000266865, CEP43, RSL24D1, UTP11, OR4F15, ENTPD1-AS1, LOC101929609, KCNIP3, ITPRIP, MED24, STRN, PCGF6, KAT7, KIFBP, ENSG00000188459, CEPT1, BAD,
AC005332.1, KREMEN1, USP1, HPRT1, CNNM2, GFER, PDE5A, RN7SL47P, ENSG00000235366, VCP, MROH7-TTC4, TIGD6, OR7A17, PLEKHM3, AL022313.3, ENSG00000254811, TECPR1, RAB29, ENSG00000261029, TMEM129, COG1, ENSG00000211674, AC022960.1, TGILR, TMTC1,
C9orf43, SMIM29, AC004946.2, MMACHC, SH3BP5, PRCP, RNU7-2P, PRDX6, FBXO41, RGS16, AL353689.2, ENSG00000218125, SEMA5B, CARD19, RPS7, SNRPG, AC074044.1, ENSG00000255790, ARG2, PDLIM3, EMC1, DSTYK, ATP8A1, PJA2, LRRC61,
STX3, FFAR2, LOC105374974, TSSC4, CACNB1, AC087623.1, BDKRB1, IRF2-DT, ENSG00000229944, MCMBP, AL390866.1, DHCR7, PSMA2P3, ENSG00000230258, ZNF488, NR2F1, ENAH, C2orf80, ELAC2, ENSG00000275480, AC005332.4, LMBR1, PRAME-AS, ZNF213-AS1, SRRM3,
NDRG4, TSLIG3C, DLGAP1-AS6, NR6A1, EDC4, AKAP3, DAAM2, EIF4H, KPNA2, CBR4, ACP3, ENSG00000279879, LOC100288073, BX284668.6, NHLRC2, PDE9A, STX8, CIMIP2C, ENSG00000174840, RALGPS2, ATP6V1F, DHRS12, STX10, DUSP2, PREP,
HID1, ENSG00000269303, FA2H, EPIC1, GMCL2, ENSG00000275033, AL451069.2, ZMYND15, MTND4LP31, TTC33, ENSG00000268957, ADGRG6, GPRC6A, CAPN5, ENSG00000236617, ENSG00000270954, CNEP1R1, SINHCAF, ADGRF1, RN7SKP40, AC090679.2, SLC30A6, IL1RN, GGCTP1, ZNF295-AS1,
TMEM237, PAQR5, ENSG00000273571, RHEX, H6PD, NWD1, RBBP6, GBP3, HNRNPRP2, KIF21A, MIR1249, FBXO7, GPAM, PPHLN1, BET1L, COX11, TMEM65, SCARB1, AP001178.3, ANKFY1, PSENEN, TMEM232, RASSF3-AS1, TMEM170A, HAS3,
HAUS6, ENSG00000215154, SFXN2, RNASEH1, PIGQP1, AL139286.2, CNGA1, ENSG00000233541, RP1, ENSG00000253968, STIMATE, RBM20, THAP9, AC092807.3, CLCN7, SLC44A4, ENSG00000267952, TUBB8, TFR2, LINC02043, NT5DC3, EVL, SNORD46, ENSG00000232947, TMBIM6,
AAR2, ENSG00000203761, EXOSC2, MYBPC1, TIMM10, ENSG00000267265, RNU6-696P, ENSG00000230185, TRMT112P8, APOBEC3G, SERF2, USF1, ST13, ZKSCAN1, MIR4674, IKZF3, NECTIN1, ENSG00000255552, ENSG00000230061, ENSG00000148362, RPGRIP1L, CCNB1IP1, CHEK2, ZNF333, AL009181.1,
RNU1-104P, PURB, AL121790.2, PHF10, SNORD113-1, LOC107985020, KLF13, ACAP2, PLPPR5, MTCO3P31, ENSG00000260007, TIMM23, GABRG3, RCC2-AS1, RHOT1P1, EFNB2, SLC2A4RG, SCN3A, ARPC3, MIR4685, IVNS1ABP, DMP1-AS1, GNPAT, TMX3, TRIM41,
HIGD1AP8, HPF1, SHFL, DESI2, AC027117.1, RGS20, ENSG00000230438, CENPS-CORT, SLC25A23, BEX4, TPD52L1, TM4SF19, BACH1-IT1, INSIG1, RIOX2, FASN, ARFGAP3, CFDP1, TPR, RNU6-1167P, ZNF706, SUGCT, POLR2J, PATZ1, AC103724.3,
MYO10, CTNNA3, TRMT11, PLAC8, KCNJ12, PPIAP20, LCMT1, LPCAT3, RNU2-6P, LOC101927687, RPL3, LINC02299, SPTSSA, PLEC, PUS7L, ENSG00000231905, AC009495.3, TRAPPC12, ENSG00000244513, ENSG00000237054, ANKRD24, PLCG1, NQO1-DT, INIP, AP000936.1,
LSS, ENSG00000255968, HAUS3, RNU1-96P, CDAN1, YJU2, CIAO1, RNU7-61P, LINC01102, RNFT2, SLC35F3, OR13C6P, BCAP29, RNU1-20P, TRIP11, STX16-NPEPL1, SEPTIN7P2, TBC1D20, TRBV12-3, HIRA, ZNF808, ENSG00000230310, BRI3, PDE6A, AL365273.1,
SRF, RNU6-325P, ESD, AC005291.2, PIK3C2G, ENSG00000189423, DEK, ENSG00000236325, MAK, RAB3IP, ZNF761, QTRT1, RP9, THAP7, TEX38, CMPK1, NEK6, ENSG00000271192, ENSG00000223586, SLC71A1, ENSG00000283142, ARMH4, TFB1M, ENSG00000242136, HOXD3,
CYP4Z2P, ADGRE2, AHSA1, AC079305.3, ENSG00000277108, BLTP3B, CCDC137P1, RIBC1, LRRN3, CD164, LNCHR1, LLPH, ENSG00000280300, THBS1, MROH8, SCARF2, SIL1, ENSG00000260923, FAM110B, ENSG00000248955, ENSG00000274024, ADCK2, LOC102723701, ALOX5AP, ISG20,
SLED1, NAIF1, MRFAP1L2, DRC9, SNX12, ATG9B, COL10A1, PTF1A, AC087627.1, ITGA1, ENSG00000258655, PJVK, EYA3, ASPHD2, KYAT3, LARGE1, WAC, MRFAP1L1, MIR4767, KHNYN, SUMF2, RNU2-39P, EME1, PLSCR2, ZNF738,
IGF2BP3, ENSG00000283563, MACIR, KRTAP2-4, RNU6-606P, ZNF783, AL355075.3, RTL6, ZNF337-AS1, SULT1B1, GCN1, NPRL2, TMEM35A, NFIC, NPM1, ENSG00000223935, ADAM18, MIR5091, EMSY, KIF23, ESRRG, ZNF107, ENSG00000267640, GPX1, LMAN1,
ENSG00000272172, GABPB2, GIN1, ZNF8, ENSG00000231922, IFI16, ETV3, URGCP, CLCN6, FBXO33, ERF, RPLP2, TBL1XR1, ENSG00000228404, ENSG00000232970, ENSG00000249844, IER2, YIF1A, AC010530.1, RNU6-1300P, THRB, MEGF6, OBI1, ENSG00000275646, RNPC3-DT,
AC104664.1, RN7SL740P, ENSG00000280734, TMED3, ENSG00000233747, CDIN1, SLX9, SNORD50B, RNF139, LOC100507250, FAF2, CFAP36, FAM131B-AS2, SC5D, WDR45B, TRMT10C, NDUFAF6, ENSG00000270850, DDX4, RNA5SP400, THAP6, YIPF6, CYTH1, RNU2-15P, AL513164.1,
PSMA2, TRMT13, ALG8, OVOL1, RN7SL246P, TXNRD1, C2CD2L, SVIL, MNAT1, RALGDS, ENSG00000225169, LY6G5C

Factor: ARNT (aryl hydrocarbon receptor nuclear translocator)
